Organism: Homo sapiens
Source: CellMarker 2.0
Tissue: Brain
Condition: Intracranial Aneurysm

Marker genes (2):
- CCR6 (C-C motif chemokine receptor 6): experiment (PMID 26667180)
- CXCR3 (C-X-C motif chemokine receptor 3): experiment (PMID 26667180)

Cell type: T helper2 (Th2) cell, Brain, Intracranial Aneurysm
Cell Ontology: CL:0000546
Papers: Dysregulation of CD4(+) T Cell Subsets in Intracranial Aneurysm. DNA and cell biology 2015 (PMID 26667180)
